Organism: Mus musculus (genes given as human orthologs)
Source: Harmonizome dataset MPO Gene-Phenotype Associations
Set type: phenotype
Association: gene-phenotype associations from phenotyping studies of knockout mice
Measurement: association by various assays depending on phenotype

Genes (12):
- PITX2 (paired like homeodomain 2)
- PCSK5 (proprotein convertase subtilisin/kexin type 5)
- ALDH1A2 (aldehyde dehydrogenase 1 family member A2)
- EDNRA (endothelin receptor type A)
- IFT27 (intraflagellar transport 27)
- VANGL2 (VANGL planar cell polarity protein 2)
- VEGFA (vascular endothelial growth factor A)
- CXCR4 (C-X-C motif chemokine receptor 4)
- TBX1 (T-box transcription factor 1)
- NRP1 (neuropilin 1)
- INVS (inversin)
- ECE1 (endothelin converting enzyme 1)

Set: double aortic arch
A conenital abnormality of the aortic arch in which the two embryonic aortc arches form a vascular ring that surrounds the trachea or esophagus and then join to form the descending aorta. Double aortic arch can cause symptoms because of compression of the esophagus (dysphagia, cyanosis while eating) or trachea (stridor). (Human Phenotype Ontology, HP_0011590)
Link: http://www.informatics.jax.org/searches/Phat.cgi?id=MP:0004159
